Organism: Homo sapiens
Source: miEAA, miRPathDB Reactome mature

microRNAs (11):
hsa-miR-135a-5p hsa-miR-140-5p hsa-miR-199a-5p hsa-miR-34a-5p hsa-miR-365a-3p hsa-miR-382-3p hsa-miR-5590-5p hsa-miR-615-3p hsa-miR-6716-5p hsa-miR-744-5p hsa-miR-92a-3p

microRNA set: Plasma lipoprotein clearance
